Gene set: filamentous actin
Species: Homo sapiens
Database: Harmonizome dataset GO Cellular Component Annotations
Description: A two-stranded helical polymer of the protein actin. (Gene Ontology, GO_0031941)
Link: http://amigo.geneontology.org/amigo/term/GO:0031941
Set type: cellular component
Association: gene-cellular component associations from curated gene annotations
Measurement: association by literature curation

Genes (24):
- PRKCZ (protein kinase C zeta)
- DPYSL3 (dihydropyrimidinase like 3)
- MYO1F (myosin IF)
- SHROOM2 (shroom family member 2)
- ESPN (espin)
- MYO6 (myosin VI)
- MYO1A (myosin IA)
- MYO3A (myosin IIIA)
- CD2AP (CD2 associated protein)
- ACTG1 (actin gamma 1)
- MYO9B (myosin IXB)
- SHROOM4 (shroom family member 4)
- FERMT1 (FERM domain containing kindlin 1)
- PKD2 (polycystin 2, transient receptor potential cation channel)
- CARMIL1 (capping protein regulator and myosin 1 linker 1)
- TPM3 (tropomyosin 3)
- TPM1 (tropomyosin 1)
- SPECC1L (sperm antigen with calponin homology and coiled-coil domains 1 like)
- TPM4 (tropomyosin 4)
- MYO1C (myosin IC)
- FERMT2 (FERM domain containing kindlin 2)
- PAK1 (p21 (RAC1) activated kinase 1)
- RAC3 (Rac family small GTPase 3)
- IQGAP2 (IQ motif containing GTPase activating protein 2)
